Organism: Drosophila melanogaster
Source: FlyEnrichr library GO Biological Process GeneRIF
Set type: genes linked to the term through PubMed papers that mention both

Genes (10):
- AGO1 (Argonaute-1)
- CG3251 (uncharacterized protein)
- Csas (CMP-sialic acid synthase)
- hh (hedgehog)
- ninaE (neither inactivation nor afterpotential E)
- Nmdar1 (NMDA receptor 1)
- otu (ovarian tumor)
- Scr (Sex combs reduced)
- trp (transient receptor potential)
- VGlut (Vesicular glutamate transporter)

Gene list: aspartate metabolic process (GO:0006531)
